GO term: protein phosphatase type 1 complex
Species: Arabidopsis thaliana
Database: Gene Ontology annotations
Description: A protein complex that possesses magnesium-dependent protein serine/threonine phosphatase (AMD phosphatase) activity, and consists of a catalytic subunit and one or more regulatory subunits that dictates the phosphatase's substrate specificity, function, and activity.
Identifier: GO:0000164
Parent terms: is a protein serine/threonine phosphatase complex; part of cytoplasm
Aspect: cellular component
Evidence codes: IDA direct assay; ISS sequence or structural similarity

Genes annotated directly (6):
- TOPP5 (type one serine/threonine protein phosphatase 5): part of, ISS PMID:7678768
- TOPP3 (type one serine/threonine protein phosphatase 3): part of, ISS PMID:7678768
- INH3 (inhibitor-3): part of, IDA PMID:19329567
- TOPP2 (type one serine/threonine protein phosphatase 2): part of, ISS PMID:7678768
- TOPP1 (type one protein phosphatase 1): part of, ISS PMID:7678768
- TOPP4 (type one serine/threonine protein phosphatase 4): part of, ISS PMID:7678768
